Organism: Caenorhabditis elegans
Source: WormEnrichr library Coexpression Predicted GO Biological Process 2018
Set type: genes predicted for the term from their co-expression with genes already linked to it

Genes (174):
ran-1, ooc-3, vps-26, patr-1, F52B5.2, cyb-2.2, hxk-1, sun-1, puf-3, pgap-1, spr-2, meg-1, rad-51, C47E12.2, plin-1, cdc-48.1, ima-1, nse-1, gld-3, cpg-1, cgh-1, gpd-4, pak-2, pie-1, meg-3,
plk-1, nish-1, aos-1, mel-26, gna-2, cyb-2.1, sqv-7, vps-39, fsn-1, ztf-8, mei-1, fem-2, mei-2, tbp-1, chin-1, zipt-2.4, usp28, meg-2, cpb-3, pold-1, bath-42, edc-3, npp-22, eif-2A, ufd-3,
rfc-3, usip-1, sel-10, C55B6.1, pgm-3, uba-1, rnp-8, inx-14, cdc-25.1, puf-6, dscc-1, ced-3, ima-2, pzf-1, F40F8.11, exo-1, C04B4.2, mex-6, zwl-1, pup-2, inx-22, wee-1.3, puf-5, swah-1, ptr-2,
rpt-2, zipt-11, C17G10.1, dhhc-6, szy-4, mex-1, C36A4.4, rnr-1, mex-5, mom-2, sqv-5, meg-4, rpt-5, nse-4, mdt-8, hrde-1, rpt-1, zipt-7.1, npp-9, lag-1, hop-1, atx-3, act-2, cpna-3, bath-41,
him-3, nasp-2, srdf-3, mig-5, ari-1.4, pigv-1, zipt-1, pash-1, acl-3, nos-1, rbg-3, daz-1, glp-1, num-1, cec-10, ced-2, gon-14, npp-19, puf-8, sup-17, hsr-9, fem-3, ifet-1, erl-1, oma-2,
aka-1, tsp-12, rpn-9, abi-1, mre-11, drsh-1, marc-3, tdc-1, T12C9.7, gen-1, K12D12.5, spn-4, gla-3, asfl-1, zif-1, tbc-2, hpr-17, cdc-7, samp-1, ntl-2.2, mans-4, ran-3, rpn-7, zyg-11, dvc-1,
pos-1, snpc-1.2, daf-18, orc-1, sip-1, rpn-5, rml-1, apx-1, rcor-1, air-1, hrpk-1, rde-3, usp-46, tdpt-1, pal-1, mes-1, czw-1, exo-3, spd-2, ZK973.1, lin-54, cutc-1, gpd-1, spsb-2

Gene set: positive regulation of meiotic cell cycle (GO:0051446)
